Organism: Homo sapiens
Source: Alliance of Genome Resources disease annotations
Evidence codes: IAGP association of genotype and phenotype; IDA direct assay; IEA electronic annotation; IEP expression pattern

Associated genes (32):
- CXCR3 (C-X-C motif chemokine receptor 3): marker, IEP PMID:16014397
- COL6A3 (collagen type VI alpha 3 chain): marker, IEP PMID:29137225
- POTEKP (POTE ankyrin domain family member K, pseudogene): implicated via orthology, IEA based on ACT1 (Sce)
- MMP14 (matrix metallopeptidase 14): marker, IEP PMID:16820601
- ACTG2 (actin gamma 2, smooth muscle): implicated via orthology, IEA based on ACT1 (Sce)
- ACTL7A (actin like 7A): implicated via orthology, IEA based on ACT1 (Sce)
- MIAT (myocardial infarction associated transcript): marker, IEP PMID:30989723
- MYH11 (myosin heavy chain 11): implicated, IAGP PMID:16444274; IAGP
- MMP8 (matrix metallopeptidase 8): marker, IEP PMID:16820601
- CXCL10 (C-X-C motif chemokine ligand 10): marker, IEP PMID:16014397
- ACTB (actin beta): implicated via orthology, IEA based on ACT1 (Sce)
- ACTA1 (actin alpha 1, skeletal muscle): implicated via orthology, IEA based on ACT1 (Sce)
- MIR145 (microRNA 145): marker, IEP PMID:30989723
- TIMP1 (TIMP metallopeptidase inhibitor 1): marker, IEP PMID:16820601
- MMP1 (matrix metallopeptidase 1): implicated, IDA PMID:15561045 | marker, IEP PMID:16820601
- SERPINE1 (serpin family E member 1): marker, IEP PMID:23814118
- ACTG1 (actin gamma 1): implicated via orthology, IEA based on ACT1 (Sce)
- TIMP3 (TIMP metallopeptidase inhibitor 3): marker, IEP PMID:16820601
- ACTA2 (actin alpha 2, smooth muscle): implicated via orthology, IEA based on ACT1 (Sce) | implicated, IAGP PMID:19639654; IAGP PMID:21212136; IAGP
- ADAM17 (ADAM metallopeptidase domain 17): marker via orthology, IEA based on Adam17 (Rno)
- MMP9 (matrix metallopeptidase 9): marker, IEP PMID:16820601 | marker via orthology, IEA based on Mmp9 (Rno) | implicated, IAGP PMID:16678588
- COL1A1 (collagen type I alpha 1 chain): marker, IEP PMID:29137225
- MIR140 (microRNA 140): implicated, IDA PMID:32678444
- TIMP2 (TIMP metallopeptidase inhibitor 2): marker, IEP PMID:16820601
- ACTC1 (actin alpha cardiac muscle 1): implicated via orthology, IEA based on ACT1 (Sce)
- ADAM10 (ADAM metallopeptidase domain 10): marker via orthology, IEA based on Adam10 (Rno)
- MMP12 (matrix metallopeptidase 12): marker, IEP PMID:16820601
- THSD4 (thrombospondin type 1 domain containing 4): implicated, IAGP; IAGP PMID:32855533
- CXCL9 (C-X-C motif chemokine ligand 9): marker, IEP PMID:16014397
- MMP2 (matrix metallopeptidase 2): marker via orthology, IEA based on Mmp2 (Rno)
- FLNA (filamin A): marker, IEP PMID:29137225
- ACTBL2 (actin beta like 2): implicated via orthology, IEA based on ACT1 (Sce)

Associated genes: implicated, IAGP (5):
FOXE3, LOX, MFAP5, MYLK, PRKG1

Further genes annotated to more specific terms (2):
TGFBR1, TGFBR2

Disease: thoracic aortic aneurysm
An aortic aneurysm that is located in the thoracic aorta.
Identifier: DOID:14004
Synonyms: thoracic aortic aneurysm and aortic dissection; THORACIC AORTIC ANEURYSM OR DISSECTION; Thoracic Aortic Aneurysms; Thoracic Aortic Aneurysms and Aortic Dissections; Thoracic Aortic Aneurysms and Dissections; thoracoabdominal aortic aneurysm
Parent terms: is a aortic aneurysm
Child terms with annotated genes: Loeys-Dietz syndrome 2 (1); Loeys-Dietz syndrome 1 (1)
